regulation of chemotaxis
Canis lupus familiaris, Gene Ontology annotations

Any process that modulates the frequency, rate or extent of the directed movement of a motile cell or organism in response to a specific chemical concentration gradient.

Identifier: GO:0050920
Parent terms: is a regulation of response to external stimulus; is a regulation of locomotion
Regulates: regulates chemotaxis
Child terms with annotated genes: regulation of leukocyte chemotaxis (64); positive regulation of chemotaxis (73); negative regulation of chemotaxis (13); regulation of positive chemotaxis (13); regulation of smooth muscle cell chemotaxis (1); regulation of axon guidance (5); regulation of cell chemotaxis to fibroblast growth factor (4); regulation of astrocyte chemotaxis (2); regulation of endothelial cell chemotaxis (9)
Aspect: biological process
Evidence codes: IEA electronic annotation

Genes annotated directly: involved in, IEA (4):
ADGRA2, P2RX4, PLXNA3, PLXNA4

Further genes annotated to more specific terms (94):
CXCL17, VEGFC, DUSP3, RARRES2, S100A14, PGF, JAM3, GPR183, WNT5A, SERPINE1, IL12A, SCG2, VEGFB, ANGPT2, KIF21A, C3AR1, STK39, CCR2, IL23A, PRKD2, DEFB124, CSF1, CCL21, PDGFB, GAS6,
ADAM10, FPR2, WNK1, CCL26, OXSR1, IL16, ATOH7, RAC2, TRPV4, MTUS1, CCR6, NOTCH1, CXCR3, LGMN, CX3CR1, FGF16, TGFB1, NOVA2, FGF4, MSTN, BST1, MYCBP2, STX4, BMPR2, PTK2B,
CREB3, AKIRIN1, CALR, PDGFRA, PADI2, PDGFRB, CXCL8, NTF3, CXCL10, CDH13, POU4F2, C5AR2, DUSP1, SPI1, CMKLR1, FGF1, NBL1, CCL19, THBS1, AIF1, DSCAM, CCL3, MET, CXCL12, DAPK2,
MCU, VEGFD, CXCL13, MIF, F2RL1, KLRK1, VEGFA, A0A8I3Q4R3, MOSPD2, CAMK1D, NTRK3, C5, TNFAIP6, C5AR1, HMGB1, ZNF580, CCR1, THBS4, CCR7
